Organism: Homo sapiens
Source: ChEA3 tissue library, cervix
Content: genes co-expressed with the factor in samples of this tissue

Co-expressed genes (300):
CACTIN, TSPAN4, ZC3H3, DCAF15, CTU2, NDOR1, LIME1, INTS1, SHARPIN, NCLN, TBL3, HCFC1, DVL1, CAPN15, DPP7, GPR137, XAB2, ABHD16B, SF3A2, PITPNM1, REXO1, ZNF598, DHX37, GMEB2, DUS3L,
RHOT2, TRMT61A, MAFK, HSF1, DAZAP1, TRMT1, RCE1, TMEM259, SNAPC4, DDX39A, WDR18, HIP1R, TAF1C, PCNX3, PPAN, ANAPC2, TJAP1, PKN3, POLD1, PRR14, RP4-583P15.15, CLUH, IFRD2, ZDHHC8, STK11IP,
ARFGAP1, RUSC2, PHRF1, MIB2, NSMF, TMEM86B, BRPF1, TPRA1, SLC75A1, BRAT1, IPO4, MAP3K10, ZNHIT2, TRAF2, BAX, MTA1, AP5Z1, UBALD1, NPRL3, NOC4L, TRAPPC14, POLRMT, THOP1, SSBP4, TMEM161A,
PIP5K1C, NDUFA11, KIFC3, ATP13A1, TYK2, MLST8, SLC2A4RG, CORO1B, TMEM115, ADRM1, PTGES2, SLC19A1, PTBP1, MPND, ZNF787, PDLIM7, RAVER1, DDA1, PTPN23, RPUSD1, TRIM28, DOHH, PNKP, DGKZ, TIMM44,
FASTK, CLCN7, TELO2, FBXW5, PRRC2A, FHOD1, BCL9L, RABL6, SCRIB, LRFN4, DDX49, PACSIN3, CLASRP, SPPL2B, MED15, TMEM132A, NOL6, PTOV1, INPP5E, TIMM13, H2AX, ABCD1, PEX10, SRRT, DXO,
NFKB2, DENND4B, HDAC7, FBXW9, PRR22, NACC1, SGTA, ST6GALNAC4, HGS, TRIP6, TMEM184A, VARS1, THOC6, CHMP1A, UCKL1, UBXN6, PUSL1, SACK1H, CHERP, TRABD, ZC3H18, ABHD8, ATG4D, UBE2J2, GTPBP3,
RNPEPL1, EGFL7, SLC52A2, FPGS, PUF60, BOP1, NPDC1, SLC25A10, DHX34, ATXN2L, YDJC, SETD1A, CHTF18, CYBA, AMH, OGFR, MRPL38, ARHGEF18, NCDN, LENG9, DOT1L, CCDC97, CC2D1A, ZNF668, FAM53A,
USP19, ZYX, ULK1, GFUS, UPF1, NCKIPSD, FBRSL1, CDT1, PCGF2, SMARCA4, NT5C, RFNG, GIGYF1, TRAF4, PAQR4, TEDC2, ATG2A, ACD, TSSC4, ABHD17A, ARFRP1, RTEL1, POLR2E, TNK1, PPP1R12C,
KATNB1, RASSF7, LMF2, PRCC, RELA, B4GALT2, PNPLA2, RTEL1-TNFRSF6B, ADAT3, LYPLA2, BAG6, SCAF1, SLC2A8, MIIP, ATAD3A, FBRS, KHSRP, FSTL3, SBF1, CAPN10, TRMT2A, HDAC10, AXIN1, FZR1, POLR2A,
WDR4, STRN4, MBD3, SYVN1, CD151, SPSB3, JUNB, TNPO2, PPP6R1, GALE, MYBBP1A, HCFC1R1, APRT, MAP1S, SLC39A13, SLC4A2, MAPK7, SGSM3, MAP3K11, FBXL6, ABTB2, NUDT8, CENPM, ERCC2, MAPK8IP3,
ARMC6, KMT5C, E4F1, ZNF276, DUS1L, PCED1A, TOR4A, CPTP, ZFPM1, PIGQ, U2AF2, SNRNP70, ZNF213, PELP1, CSNK1G2, CDC34, CCDC154, SLC25A39, MAP2K7, SLC10A3, RP4-583P15.14, CDC42EP1, KLC2, RIN1, GLI4,
FBXL15, ID1, YIPF2, SCYL1, PRMT1, INPPL1, WDR24, GALK1, THAP7, NAPRT, PCIF1, MGAT4B, NOC2L, INO80E, SBNO2, CRTC2, GPT, C1QTNF12, UHRF1, NEURL1, MIDN, BCL2L12, TNFRSF12A, CRTC1, COMTD1

Transcription factor: ZGPAT (zinc finger CCCH-type and G-patch domain containing)
